Organism: Rattus norvegicus
Source: Gene Ontology annotations
Aspect: biological process
Evidence codes: IEA electronic annotation; ISO sequence orthology

Genes annotated directly (2):
- Xrcc4 (X-ray repair cross complementing 4): involved in, ISO
- Faslg (Fas ligand): involved in, IEA; ISO

GO term: positive regulation of phosphatidylserine exposure on apoptotic cell surface
Any process that activates or increases the frequency, rate or extent of phosphatidylserine exposure on apoptotic cell surface.
Identifier: GO:1905782
Synonyms: positive regulation of externalization of phosphatidylserine; up regulation of externalization of phosphatidylserine; up regulation of phosphatidylserine exposure on apoptotic cell surface; up-regulation of externalization of phosphatidylserine; up-regulation of phosphatidylserine exposure on apoptotic cell surface; upregulation of externalization of phosphatidylserine
Parent terms: is a positive regulation of phospholipid translocation; is a regulation of phosphatidylserine exposure on apoptotic cell surface
Regulates: positively regulates phosphatidylserine exposure on apoptotic cell surface
